Organism: Homo sapiens
Source: miEAA, miRWalk GO mature

microRNAs (4):
- hsa-miR-122-5p
- hsa-miR-10a-5p
- hsa-miR-100-5p
- hsa-miR-16-5p

microRNA set: GO0045988 negative regulation of striated muscle contraction
